Disease: autosomal dominant progressive external ophthalmoplegia with mitochondrial DNA deletions 2
Species: Caenorhabditis elegans
Database: Alliance of Genome Resources disease annotations
Description: A chronic progressive external ophthalmoplegia that has material basis in heterozygous mutation in the SLC25A4 gene on chromosome 4q35.1.
Identifier: DOID:0111517
Synonyms: PEOA2; progressive external ophthalmoplegia, autosomal dominant 2
Parent terms: is a autosomal dominant disease; is a chronic progressive external ophthalmoplegia
Evidence codes: IEA electronic annotation

Associated genes (6):
- C47E12.2 (ADP/ATP translocase): implicated via orthology, IEA based on PET9 (Sce)
- ant-1.3 (ADP/ATP translocase): implicated via orthology, IEA based on PET9 (Sce), SLC25A4 (Hsa)
- ant-1.4 (ADP/ATP translocase): implicated via orthology, IEA based on PET9 (Sce), SLC25A4 (Hsa)
- ant-1.2 (ADP/ATP translocase): implicated via orthology, IEA based on PET9 (Sce), SLC25A4 (Hsa)
- F25B4.7 (ADP/ATP translocase): implicated via orthology, IEA based on PET9 (Sce)
- ant-1.1 (ADP/ATP translocase): implicated via orthology, IEA based on PET9 (Sce), SLC25A4 (Hsa)
